# orofaciodigital syndrome XIX

Organism: Mus musculus
Source: Alliance of Genome Resources disease annotations
Evidence codes: IEA electronic annotation

An orofaciodigital syndrome that is characterized by tongue nodules; dental anomalies including congenital absence or abnormal shape of incisors; narrow, high-arched or cleft palate; retrognathia; and digital anomalies that has material basis in homozygous mutation in the SCNM1 gene on chromosome 1q21.

Associated genes (1):
- Scnm1 (sodium channel modifier 1): implicated via orthology, IEA based on SCNM1 (Hsa)

Identifier: DOID:0060960
Synonyms: OFD19; OFDS XIX; ORAL-FACIAL-DIGITAL SYNDROME, TYPE XIX; OROFACIODIGITAL SYNDROME 19
Parent terms: is a autosomal recessive disease; is a orofaciodigital syndrome
